# autosomal recessive nonsyndromic hearing loss 21

Organism: Homo sapiens
Source: GenCC gene-disease validity submissions

Genes (1):
- TECTA (tectorin alpha): strong (autosomal recessive, Labcorp Genetics (formerly Invitae)) PMID:248366 PMID:251202; strong (autosomal recessive, PanelApp Australia) PMID:17136632 PMID:21520338

Identifier: MONDO:0011351
